Set: Melanoma LOX-IMVI BTO:0004151 LOXIMVI NCI60
Species: Homo sapiens
Database: Enrichr library ProteomicsDB 2020
Set type: proteins with high abundance in a cell line or tissue by mass spectrometry
Resource: https://www.proteomicsdb.org/

Genes (258):
AASDHPPT, ACD, ACLY, ACTR2, ADAMTS1, ADAT1, AEBP2, AHSG, AKAP10, AKAP12, ANAPC13, ANK2, ANKRD39, ANXA1, APTX, ARHGAP39, ASB6, ATG13, ATOX1, BACH1, BARD1, BCOR, BNIP2, BOLA2B, CAPN15,
CASZ1, CBFA2T2, CCT2, CCT3, CCT4, CCT5, CCT7, CCT8, CDK17, CDKN1A, CERCAM, CHCHD4, CHORDC1, CHURC1, CINP, CLIC1, CNRIP1, CPEB4, CRIPT, CSNK2A1, CSPP1, CSTB, CTIF, CTTNBP2NL, DNAJB4,
DOCK4, DUSP11, E2F3, ECM1, EEF1D, EEF1G, EGFL7, EIF1B, EIF2S1, EIF4A1, EIF4B, EIF4EBP1, EIF5, EPG5, ERF, EVI5, FAAP100, FBXO28, FBXW11, FCER1G, FCHO2, FERMT3, FHIP1B, FLCN, FMNL3,
FOSL1, FOSL2, FRMD4A, G3BP1, GART, GCFC2, GLO1, GLRX3, GNPDA2, GPN2, GPN3, GRPEL1, GSTO1, GTF2H5, GTF2IRD1, HECTD1, HELB, HMGA2, HNRNPA1, HUS1, IPO7, ITGB8, JMJD6, JUN, KANK1,
KBTBD4, KCTD3, KDM6A, LARP6, LATS1, LMTK2, LRIF1, LRRC14, LSM1, LYST, MAF1, MAGEA1, MAGEB2, MANSC1, MAP3K1, MARCKS, MATR3, MB21D2, MED10, MED18, MED22, MED27, MED29, MED31, MKRN1,
MLKL, MPLKIP, MSRB3, MZT1, NAMPT, NANP, NAP1L1, NAP1L5, NARS1, NCAPH2, NCOR2, NEDD4, NEDD4L, NEIL2, NEK3, NME2, NNMT, NOSIP, NRP2, NSMAF, NTAN1, NTMT1, NUDC, NUDCD1, OASL,
PA2G4, PAFAH1B2, PCGF3, PCGF5, PDE4DIP, PDRG1, PDZD11, PFDN1, PFDN6, PFKFB3, PHF12, PHF21A, PLAUR, PLEK2, PLEKHA5, PLIN3, PLXNA2, POGK, POLR2D, PPP1CC, PPP1R11, PRMT3, PSMD2, PSME3, PTRH1,
PUS7L, PYROXD1, R3HDM4, RAD51AP1, RANBP6, RB1CC1, RBMS1, REST, RGL2, RGS10, RIC8A, RIC8B, RIN1, RND3, RPL12, RPL9P8, RPP25, RPP40, RUNX1, SACK1G, SCRN1, SERGEF, SERPINB2, SERPINB7, SERPINE1,
SH3BP5L, SHKBP1, SIK2, SIX5, SLFN11, SMTN, SMURF2, SMYD2, SNX14, SOWAHC, SPATS2, SREBF2, SRGAP1, SRPK1, STK25, TAF11, TAF9, TBP, TBX3, TCP1, TIPE1, TMSB10, TNRC6C, TNS1, TOMM34,
TPCN1, TRAF7, TRERF1, TRIM14, TRMT13, TRMT61A, TRUB2, TSEN54, TTC12, TTC21B, TUBA1C, TUBB6, TWF2, TXNDC9, U2AF2, UBE2N, UBL4A, UPP1, USP33, USP40, VPS13B, VPS37C, WDR54, YAF2, YBX1,
YPEL5, YWHAB, ZBTB2, ZEB1, ZFP91, ZHX1, ZHX3, ZNF579
